Organism: Saccharomyces cerevisiae S288C
Source: Gene Ontology annotations
Aspect: biological process
Evidence codes: IBA biological aspect of ancestor; IEA electronic annotation; IMP mutant phenotype

Genes annotated directly (1):
- NHA1 (Nha1p): involved in, IMP PMID:9802016; IEA; IBA

GO term: sodium ion export across plasma membrane
The directed movement of sodium ions from inside of a cell, across the plasma membrane and into the extracellular region.
Identifier: GO:0036376
Synonyms: sodium ion export from cell
Parent terms: is a sodium ion transmembrane transport; is a export across plasma membrane
